Organism: Saccharomyces cerevisiae S288C
Source: Gene Ontology annotations
Aspect: molecular function
Evidence codes: IBA biological aspect of ancestor; IDA direct assay; IEA electronic annotation; IMP mutant phenotype; RCA reviewed computational analysis

Genes annotated directly (1):
- HEM14: enables, IMP PMID:7052077; IDA PMID:7798202; IEA; IBA; 2 more

GO term: protoporphyrinogen oxidase activity, oxygen as acceptor
Catalysis of the reaction: 3 O2 + protoporphyrinogen IX = 3 H2O2 + protoporphyrin IX.
Identifier: GO:0004729
Synonyms: oxygen-dependent protoporphyrinogen oxidase activity
Parent terms: is a oxidoreductase activity, acting on the CH-CH group of donors, oxygen as acceptor; is a protoporphyrinogen oxidase activity
